MANF (Homo sapiens): relations recorded in MSigDB transcription factor motif sets

MANF has its expression controlled by AR; ARNT; ESR1; ESRRA; FOXO4; MAX; MAZ; MYB; MYC; NR1H4; POU1F1; POU2F1; XBP1; YY1; ZEB1.